# Immune cell, limb

Organism: Mus musculus
Source: CellMarker 2.0
Tissue: limb
Condition: normal

Marker genes (2):
- C1qa (complement component 1, q subcomponent, alpha polypeptide): experiment (PMID 34903763)
- Ccr1 (C-C motif chemokine receptor 1): experiment (PMID 34903763)

Cell Ontology: CL:0000738
Papers: Cell-specific alterations in Pitx32 regulatory landscape activation caused by the loss of a single enhancer. Nature communications 2021 (PMID 34903763)
